Cell type: Basophils, Immune_plus
Species: Homo sapiens
Database: ScType database
Tissue: Immune_plus

Expressed markers (13):
- TPSAB1 (tryptase alpha/beta 1)
- CPA3 (carboxypeptidase A3)
- ENPP3 (ectonucleotide pyrophosphatase/phosphodiesterase 3)
- CLC (Charcot-Leyden crystal galectin)
- GATA2 (GATA binding protein 2)
- TCN1 (transcobalamin 1)
- IL3RA (interleukin 3 receptor subunit alpha)
- HDC (histidine decarboxylase)
- GCSAML (germinal center associated signaling and motility like)
- MS4A2 (membrane spanning 4-domains A2)
- MS4A3 (membrane spanning 4-domains A3)
- IL4 (interleukin 4)
- CD63 (CD63 molecule)
